PFI-4
Homo sapiens, Probes & Drugs

Targets (8):
- BRD1 (bromodomain containing 1): biochemical pActivity 5.72
- BRD4 (bromodomain containing 4): biochemical pActivity 4.98
- BRD7 (bromodomain containing 7): biochemical pActivity 6.09
- BRD9 (bromodomain containing 9): biochemical pActivity 6.0
- BRPF1 (bromodomain and PHD finger containing 1): binding agent, inhibitor; biochemical pActivity 7.89; cellular pActivity 6.96
- BRPF3 (bromodomain and PHD finger containing 3): biochemical pActivity 5.64
- CECR2 (CECR2 histone acetyl-lysine reader): biochemical pActivity 5.63
- TAF1 (TATA-box binding protein associated factor 1): biochemical pActivity 5.02
